Organism: Homo sapiens
Source: Harmonizome dataset WikiPathways Pathways 2024
Set type: pathway
Association: protein-pathway associations from curated pathways
Measurement: association by literature curation

Genes (165):
NCF1, CXCR3, PIK3CG, BRAF, PF4, TIAM2, PRKCZ, AKT3, RAC1, GRK2, FGR, ADCY1, GNG8, GNG7, CCR10, JAK2, MAP2K1, CXCR4, HCK, GRK4, KRAS, PLCB3, CCL27, NRAS, CCR2,
FOXO3, CCR4, ROCK1, ADCY6, RAP1A, CCL28, ARRB2, STAT1, GNGT1, PIK3R5, CCR9, CCL3, CCL17, PAK1, GNG4, CCL21, SHC3, PRKCD, CCL22, GNG13, PRKCB, LYN, CCL7, MAPK1, ADCY9,
GNG2, CCR8, GRK1, AKT1, GNG5, CCL25, CXCR6, ELMO1, CCL1, PIK3R1, CCL20, PIK3R3, SHC2, CHUK, CCL19, CXCL5, CXCL16, RAC2, PREX1, GNG3, HRAS, CXCR5, SOS1, CCL26, CXCL3,
CCL4, PIK3R2, SOS2, ARRB1, XCR1, WAS, CCL15, VAV3, PIK3CB, CCL11, GNB3, GRK5, CCR7, JAK3, ADCY3, ADCY8, STAT5B, BCAR1, CXCL11, AKT2, RELA, VAV2, PIK3CD, DOCK2, CXCL9,
NFKB1, NFKBIA, SHC4, CCL24, GNG12, WASL, CDC42, PLCB4, GNAI2, STAT2, ADCY4, PRKACB, CRK, GRK6, GNB5, PLCB1, NFKBIB, GNGT2, CCR3, GNAI1, PARD3, GNB4, CCL5, PXN, PRKACG,
RAF1, MAPK3, XCL1, ROCK2, IKBKG, CSK, SHC1, ITK, CCR6, STAT3, CX3CR1, CXCL12, CXCL14, CRKL, CCR1, RASGRP2, CXCR2, GRB2, CXCL10, GNAI3, GNB2, PPBP, ADCY2, PIK3CA, PLCB2,
GSK3B, VAV1, CX3CL1, ADCY5, GNB1, TIAM1, GNG11, RAP1B, PTK2, ADCY7, IKBKB, CXCL13, GNG10, PTK2B, PRKX

Gene set: Chemokine signaling
Link: https://www.wikipathways.org/pathways/WP3929.html
